PHGDH deficiency
Saccharomyces cerevisiae S288C, Alliance of Genome Resources disease annotations

A serine deficiency that has material basis in deficiency of phosphoglycerate dehydrogenase which results in a disruption of L-serine biosynthesis.

Identifier: DOID:0050722
Synonyms: PHGDHD; phosphoglycerate dehydrogenase deficiency
Parent terms: is a serine deficiency; is a microcephaly; is a visual epilepsy; is a carbohydrate metabolic disorder; is a Psychomotor Disorders
Evidence codes: IEA electronic annotation

Associated genes (2):
- SER3 (phosphoglycerate dehydrogenase SER3): implicated via orthology, IEA based on PHGDH (Hsa), Phgdh (Dme)
- SER33 (phosphoglycerate dehydrogenase SER33): implicated via orthology, IEA based on PHGDH (Hsa), Phgdh (Dme)
